# FGFR2 (fibroblast growth factor receptor 2)

Organism: Homo sapiens
Source: KEA3, HIPPIE library
Content: binding partners from HIPPIE

Interacting proteins (125):
ANOS1, APP, BCL11A, BEX1, BEX2, BMP4, C8orf74, CACNA1D, CBL, CBLB, CBLC, CCDC120, CCN2, CD44, CD83, CDC50B, CDK5, CDK9, CHERP, CTDSP1, CTDSPL, DNAJC30, EPHA4, EPN1, EPN2,
ERRFI1, FAM171B, FBXO7, FCGRT, FGF1, FGF10, FGF13, FGF17, FGF18, FGF19, FGF2, FGF23, FGF3, FGF4, FGF5, FGF6, FGF7, FGF8, FGF9, FGFR1, FGFR2, FGFR3, FRS2, FYN, GAPVD1,
GLCE, GOLGA3, GRB2, HEXIM1, HGS, HOXC6, IFFO2, IP6K1, ITCH, ITGA5, KIDINS220, KLB, LAPTM4B, LARP7, LITAF, LRRIQ1, LRRK1, LYN, MDM2, MMP14, MRAP2, MTA3, MTMR3, NECTIN1, NEDD4,
NEDD4L, PAK4, PDGFA, PDGFB, PDGFD, PDLIM2, PGR, PIK3R1, PIK3R2, PIK3R3, PKM, PKP4, PLCG1, PPM1A, PTK2B, PTPN11, PTPN12, PTPN6, PTPRR, RASL10B, RHOBTB2, RNF41, RPS6KA2, RPS6KA3, S100A14,
SDC2, SH3GL1, SH3GL3, SH3GLB1, SH3GLB2, SHC1, SLC9A6, SMURF2, SNX22, SNX24, SOS1, SRC, STAT3, STAT5A, STAT5B, TFF1, TIMP1, TRAF6, TSPAN3, U2SURP, UBE4A, UBXN4, WWP1, XPR1, YWHAZ
